Organism: Homo sapiens
Source: miEAA, miRPathDB GO Molecular function mature

microRNAs (1):
hsa-miR-1-5p

microRNA set: peptide hormone binding
